Pseudomonas aeruginosa: curated Gene Ontology annotations
Source: UniProt-GOA
Evidence codes: EXP inferred from experiment; IDA direct assay; IMP mutant phenotype; IPI physical interaction; ISO sequence orthology; ISS sequence or structural similarity

2 iron, 2 sulfur cluster binding (molecular function, GO:0051537)
- ndoB (Naphthalene 1,2-dioxygenase system, large oxygenase component): enables, ISS
- ndoA (Naphthalene 1,2-dioxygenase system, ferredoxin component): enables, ISS

3',5'-cyclic-AMP phosphodiesterase activity (molecular function, GO:0004115)
- cpdA (3',5'-cyclic adenosine monophosphate phosphodiesterase CpdA): enables, EXP PMID:20348254

UDP-N-acetylglucosamine 4-epimerase activity (molecular function, GO:0003974)
- wbpP (UDP-N-acetyl-alpha-D-glucosaminouronate 4-epimerase): enables, EXP PMID:15016816; enables, EXP PMID:15752069; enables, EXP PMID:10747995

UDP-N-acetylglucosamine 6-dehydrogenase activity (molecular function, GO:0047004)
- wbpO (UDP-N-acetyl-D-glucosamine 6-dehydrogenase): enables, EXP PMID:18065759

acetaldehyde dehydrogenase (NAD+) activity (molecular function, GO:0140087)
- exaC (Acetaldehyde dehydrogenase): enables, EXP PMID:10075429

acetyl-CoA synthetase activity (molecular function, GO:0003987)
- acsA (Acetyl-coenzyme A synthetase): enables, IMP PMID:11577146

aminoglycoside 3-N-acetyltransferase activity (molecular function, GO:0046353)
- aacC3 (Aminoglycoside N(3)-acetyltransferase III): enables, IDA PMID:1649572; enables, IDA PMID:35921328

beta-lactamase activity (molecular function, GO:0008800)
- bla (Beta-lactamase OXA-15): enables, EXP PMID:9333046; enables, EXP PMID:9087490
- VIM-7 (Metallo-beta-lactamase VIM-7): enables, EXP PMID:18559652
- OXA-10 (Beta-lactamase OXA-10): enables, EXP PMID:11724923; enables, EXP PMID:19860471; enables, EXP PMID:8215276
- blaVEB-1 (Beta-lactamase VEB-1): enables, EXP PMID:10049269
- bla-imp13 (Metallo-beta-lactamase type 2): enables, EXP PMID:20974864; enables, EXP PMID:32205343
- PER-1 (Extended-spectrum beta-lactamase PER-1): enables, EXP PMID:10325401; enables, EXP PMID:8517722; enables, EXP PMID:9494118
- blaGES-2 (Beta-lactamase GES-2): enables, EXP PMID:19656947; enables, EXP PMID:20696873; enables, EXP PMID:11502535

coenzyme A binding (molecular function, GO:0120225)
- aacC3: enables, IDA PMID:35921328

diadenylate cyclase activity (molecular function, GO:0106408)
- cdnD (Cyclic AMP-AMP-AMP synthase): enables, EXP PMID:31932165

exopolyphosphatase activity (molecular function, GO:0004309)
- ppx (Exopolyphosphatase): enables, EXP PMID:10224002

glycosphingolipid binding (molecular function, GO:0043208)
- pilA (Fimbrial protein): enables, IMP PMID:11294863

identical protein binding (molecular function, GO:0042802)
- FIR2 (Similar to FI genes of P2, phiCTX, and PS17: tail sheath): enables, IPI with UniProtKB:Q9S574 PMID:25822993
- aacC3: enables, IDA PMID:35921328
- pscC (Type 3 secretion system secretin): enables, IPI with UniProtKB:P95431 PMID:25156426

iron ion binding (molecular function, GO:0005506)
- ndoB: enables, ISS

mercury (II) reductase (NADP+) activity (molecular function, GO:0016152)
- merA (Mercuric reductase): enables, EXP PMID:6412751

metallopeptidase activity (molecular function, GO:0008237)
- mucP (Zinc metalloprotease): enables, ISO PMID:9234758

naphthalene 1,2-dioxygenase activity (molecular function, GO:0018625)
- ndoB: enables, ISS

oligosaccharyl transferase activity (molecular function, GO:0004576)
- pilO (Pilus assembly protein, PilO): enables, IDA PMID:17890310

oxidoreductase activity, acting on single donors with incorporation of molecular oxygen, incorporation of two atoms of oxygen (molecular function, GO:0016702)
- nahC (1,2-dihydroxynaphthalene dioxygenase): enables, ISS

polyphosphate kinase activity (molecular function, GO:0008976)
- ppk (Polyphosphate kinase): enables, EXP PMID:10224002

protein binding (molecular function, GO:0005515)
- FIR2: enables, IPI with UniProtKB:Q9S573 PMID:25822993
- FIIR2 (FIIR2 protein): enables, IPI with UniProtKB:Q9S574 PMID:25822993
- fliC (A-type flagellin): enables, IPI with UniProtKB:Q94F62 PMID:24114786; enables, IPI with UniProtKB:Q9FL28 PMID:24114786; enables, IPI with UniProtKB:Q9FL28 PMID:29320478

protein histidine kinase activity (molecular function, GO:0004673)
- kinB (Alginate biosynthesis sensor protein KinB): enables, EXP PMID:9218420

protein homodimerization activity (molecular function, GO:0042803)
- aacC3: enables, IDA PMID:35921328

voltage-gated proton channel activity (molecular function, GO:0030171)
- wzx (ORF_11; potential multiple membrane spanning domains): enables, IDA PMID:24023388

extracellular region (cellular component, GO:0005576)
- pstS (Phosphate-binding protein PstS): located in, EXP PMID:18282104; located in, EXP PMID:24372739
- phoA2 (Alkaline phosphatase L): located in, EXP PMID:24372739
- PER-1: located in, ISS

periplasmic space (cellular component, GO:0042597)
- pilA: located in, IMP PMID:11294863
- pstS: located in, ISS
- phoA2: located in, ISS
- VIM-7: located in, ISS
- merP (Mercuric transport protein periplasmic component): located in, ISS
- OXA-10: located in, EXP PMID:11724923
- nosD (Probable ABC transporter binding protein NosD): located in, ISS
- bla-imp13: located in, ISS

plasma membrane (cellular component, GO:0005886)
- kinB: located in, EXP PMID:9218420
- ppx: located in, ISS
- merE (Broad mercury transporter MerE): located in, ISS

2-deoxystreptamine metabolic process (biological process, GO:1901742)
- aacC3: involved in, IDA PMID:35921328

O antigen biosynthetic process (biological process, GO:0009243)
- wbjC (UDP-2-acetamido-2,6-beta-L-arabino-hexul-4-ose reductase): involved in, IDA PMID:15778500; involved in, IDA PMID:12464616

acetyl-CoA catabolic process (biological process, GO:0046356)
- aacC3: involved in, IDA PMID:35921328

antibiotic metabolic process (biological process, GO:0016999)
- aacC3: involved in, IDA PMID:1649572; involved in, IDA PMID:35921328

biological process involved in interaction with host (biological process, GO:0051701)
- pilA: involved in, IMP in interaction with taxon 10090 PMID:11294863

cellular response to antibiotic (biological process, GO:0071236)
- aacC3: involved in, IDA PMID:1649572; involved in, IDA PMID:35921328

modulation of process of another organism (biological process, GO:0035821)
- pvdA (L-ornithine 5-monooxygenase): involved in, IMP in interaction with taxon 6239 PMID:25274306
- pvdF (phosphoribosylglycinamide formyltransferase 1): involved in, IMP in interaction with taxon 6239 PMID:25274306
- pvdD (Carrier domain-containing protein): involved in, IMP in interaction with taxon 6239 PMID:25274306

naphthalene catabolic process (biological process, GO:1901170)
- nahC: involved in, ISS

negative regulation of DNA-templated transcription (biological process, GO:0045892)
- exsD (T3SS regulon anti-activator ExsD): involved in, IDA PMID:23279839

regulation of DNA-templated transcription (biological process, GO:0006355)
- dksA (RNA polymerase-binding transcription factor DksA): involved in, IMP PMID:11160083

signal transduction (biological process, GO:0007165)
- mucP: involved in, IDA PMID:21036998

type IV pilus-dependent motility (biological process, GO:0043107)
- algZ (Signal transduction histidine kinase internal region domain-containing protein): involved in, IMP PMID:8790418
